Organism: Saccharomyces cerevisiae S288C
Source: Gene Ontology annotations
Aspect: cellular component
Evidence codes: IBA biological aspect of ancestor; IDA direct assay; IEA electronic annotation

Genes annotated directly (1):
- KIP3 (tubulin-dependent ATPase KIP3): is active in, IBA | located in, IDA PMID:23001566; IEA

Further genes annotated to more specific terms (1):
- SPC72 (gamma-tubulin complex subunit SPC72)

GO term: mitotic spindle astral microtubule
Any of the mitotic spindle microtubules that radiate in all directions from the spindle poles and are thought to contribute to the forces that separate the poles and position them in relation to the rest of the cell.
Identifier: GO:0061673
Parent terms: is a astral microtubule; part of mitotic spindle
Child terms with annotated genes: mitotic spindle astral microtubule end (1)
